THAP7 (THAP domain containing 7)
Homo sapiens, ChEA3 tissue library, heart

Content: genes co-expressed with the factor in samples of this tissue

Co-expressed genes (300):
WAS, XAGE5, TUBBP1, TMEM132E, NAP1L6P, BCL2L15, MYL12AP1, RPL9P18, HOXC10, OR4A14P, MORN3, RP11-553P9.1, ACSL6, GRIP1, MYO3A, HEATR4, FDXR, WASHC2FP, MARCHF1, ERO1B, ZNF670-ZNF695, NLRX1, ENTR1, PDAP1, STAT5A,
MTND6P4, DIS3, DTX2, ZNF441, SLC11A1, TCAF2, HAUS3, ZNF969P, ZNF274, C18orf54, SNRNP40, CMC2, FAAP20, CH17-472G23.2, OMA1, TCOF1, PDCD10, UEVLD, CHAF1A, CCDC117, ATXN1L, COPS3, KNG1, MAML1, TRAPPC11,
SLC4A4, CRBN, SYMPK, DPP9, CHAC1, TUBGCP6, ZDHHC21, SART3, DENND3, SPOP, RPA1, KIF11, IAH1, RBM4, RNMT, DOCK4, ELP2, YIPF3, MTREX, MTND5P10, HAGH, PITRM1, RRM1, TTBK2, VPS53,
AHSA1, NCOA7, UBFD1, TASOR2, SOX4, SETSIP, KCNJ2, DYM, P2RY1, ITPR2, H2AC11, SAP18, RBM12B, ZNF136, CUL3, RSU1, PM20D2, RALBP1, MIEF1, HM13, RALGAPB, DHFR, WASF2, PROX1, GSTK1,
TOR1AIP2, C19orf25, UBE2I, ZBTB37, GPR176, TAF1D, IRS4, P3H1, RPP14, DHX15, SF1, CD46, GJC1, RBM3, BAZ2B, SBF2, TMEM107, IGF1R, SIK3, GNL3, PCSK5, MRAS, DMXL1, LYZ, TSLIG1,
WDR26, ZEB1, MCAM, CCT3, MDN1, USP47, GNPTAB, C6orf62, NUSAP1, FLOT2, OSMR, STIM1, CAPZA2, LETM1, CINP, RPL17, IGHVII-30-43, HBA1, MKI67, CLU, TSC22D1, ERICH3, NOP56, ACAT1, RPL36,
RPS11, PTPRJ, GABARAP, EIF4A1, MCM4, HINT3, MORF4L2, CIRBP, NSD1, SNHG32, HLA-B, KPNB1, UQCRC2, CNOT1, RPL27A, FANCG, ADD3, UBAP2L, NRGN, CTC1, RPL13A, CAP1, RPS7, TMEM59, RPL3,
HES7, FBXL15, SCAND3, ZNF75A, NRTN, ANTKMT, RABGGTB, PTPRCAP, ATP5F1D, CCDC85B, ZNF524, AL513523.1, AL513523.2, AURKAIP1, POMC, MRPL41, ZNF358, COMTD1, MCRIP2, RPL23A, VRK2, MZT2B, INAFM1, SSNA1, MAP1LC3A,
MRPL12, ENDOG, NME3, PRADC1, DOK7, DGCR6L, TP53I13, NDUFA11, FASTK, GZMM, C16orf86, ATG4D, DOHH, DCXR, C3orf62, SCAND1, TSSC4, S1PR4, CCDC106, FAM131C, NUDT8, NDUFB7, ADCY9, MCRIP1, CCDC107,
GADD45GIP1, FXYD1, CHCHD10, BORCS6, CIMIP2C, SCGB3A1, B3GALT4, RHOD, SIGIRR, PNMT, NDUFAF3, TMSB4X, REX1BD, SPSB3, PTGES2, AGPAT2, NDUFA13, MBD3, COX6A2, ECI1, PWWP2B, RNF208, DPP7, BAD, PABPN1L,
WDR74, PSMB10, CLEC3B, GTPBP6, SOX18, RPL8, VEGFB, RP11-2C24.5, RPP25L, MRPL34, NDUFS8, NR0B2, ABHD16B, CHADL, CIAO2B, CRIP2, METTL26, C8orf82, LRP3, MRPL23, NUDT16L1, HSPBP1, ABHD17A, LSM10, ALKBH7,
OXLD1, SLC16A11, ABHD8, ABHD14A, PTGDS, HINT2, TMEM205, PAXX, FBXW5, RILP, MAF1, METRN, SDR39U1, CLTB, CH17-60O17.7, PRKAR1A, SHISA8, SIVA1, CPTP, TCF15, AC110615.1, LIN7B, NLRP6, FCN2, FAM187B
